GO term: adenosine-tetraphosphatase activity
Species: Mus musculus
Database: Gene Ontology annotations
Description: Catalysis of the reaction: adenosine 5'-tetraphosphate + H2O = phosphate + ATP + H+.
Identifier: GO:0047624
Parent terms: is a pyrophosphatase activity
Aspect: molecular function
Evidence codes: IEA electronic annotation

Genes annotated directly (1):
- Prune1 (prune exopolyphosphatase): enables, IEA
